Transcription factor: ZNF581 (zinc finger protein 581)
Species: Homo sapiens
Database: ChEA3 tissue library, liver
Content: genes co-expressed with the factor in samples of this tissue

Co-expressed genes (300):
RPS19, RPL18, PAFAH1B3, NOA1, RPL29, RUVBL2, CLIC1, CLTA, RPS5, MRPL10, DTYMK, MZT2A, GEMIN7, SAC3D1, YDJC, PUSL1, PPP2R1A, LSM2, TMEM101, DGUOK, TSEN34, LSM4, BTF3, ERGIC3, PSMB5,
EMC8, SNRPC, DMAC2, EIF3I, TBCB, ZNF580, NICOL1, SLC61A1, MANBAL, MCRS1, RPL14, FBXW9, NT5C, PRMT1, FARSB, APRT, JPT1, TRMT112, SLC75A1, REEP4, MARCKSL1, TMEM147, FIBP, RPS27A, SMARCB1,
MRPL43, ARL2, NOSIP, METTL26, ACD, EIF3F, XRCC1, PHPT1, VDAC2, PPP2R5D, MLST8, RPLP1, AP2S1, PGLS, DCTN2, UBE2T, TMED3, RPL5, POLR2H, NCBP2AS2, MRPS34, ADISSP, RPS2P5, NAT14, DYNLT2B,
PRXL2B, MZT2B, HS3ST5, WDR54, MYL6B, EIF3FP3, SNRPE, HSD11B1L, IGBP1, SNRPB, MTX2, SAE1, KDELR1, ABHD12, CAMLG, SPATC1L, EEF1B2, ITPA, RPL19, GRWD1, OTUB1, ATRAID, RPL35A, ALKBH4, RNF220,
LYRM4, NMB, SNU13, TIMM13, P3H4, TPI1, DCTPP1, PPIH, RPS14, BAX, UBE2C, BUD31, POP7, ALDOA, CD320, PSMG3, RPL37A, PDCD2L, SMPD2, NPM3, MPG, URM1, MBOAT7, SMAGP, RPL31,
GADD45GIP1, RP11-408P14.1, IMPDH2, XTBD1, CHMP1A, SNRPA, C14orf119, DNAL4, NR2C2AP, NHP2, HIGD2A, RAE1, ARPC1A, TOMM5, PSMD8, DUSP12, EPS8L3, PLEKHJ1, ATP5MC2, CHCHD2, NAA10, POLR1D, CKS2, RPUSD1, PTGES2,
GAPDH, DCUN1D5, PCIF1, UBE2S, ATP6V1F, CIAPIN1, RNPEP, RNF7, PPP1CA, NUP62, SLC35B2, ADPRS, AACS, EFNA4, BAK1, EEF1E1, NLE1, PIGU, ARHGEF39, NABP2, C1QBP, PRELID1, SMG9, AC027612.6, CPNE1,
TP53RK, RPS13, HDAC11, SUMO2, RTL8A, THAP4, PGAM1, PYCR1, S100A6, SNRPD1, DRG1, HAGHL, MTFP1, PSMC4, RHNO1, TBL2, ZNF524, IDH3B, MPV17, TUBG1, TECR, RPL18A, UBE2D2, B9D2, SARS2,
STOML2, HSPBP1, METTL5, KRT10, RTRAF, TMSB10, RPUSD3, TOMM6, AP4M1, RPS3, RPL32P29, CSNK2B, NXT1, PIERCE1, ELOF1, FABP5, RNASEH2A, PTTG1, SELENOW, SMIM29, H2AZ1, USP39, KPTN, PFDN1, AP1M2,
MAD2L1, TSR3, LPCAT4, CINP, RPS23, RAB36, MRPL52, LRRC42, PGD, ELOVL1, RUNDC1, RPL34, ERCC1, FDFT1, EIF3K, MRPS7, CENPBD2P, RPS18, MCAT, DDA1, TIMM17B, TIMM22, CDK4, SCNM1, NUDT2,
ATP6AP1, COA8, RPS2, GTPBP3, NELFE, PDCD5, MFF, EIF4A3, MED19, NEDD8, SDHAF1, BLOC1S4, COX5A, DPCD, PGAP4, SF3B6, GNB1L, TMEM11, STK25, PSENEN, MIF, BIRC5, TLCD3A, KPNA2, BZW2,
NME1, NKIRAS2, SLC52A2, PHLDA2, NANS, SEC13, MRPL21, S100A11, TRAPPC4, LCMT1, ZNF574, FABP5P7, ATIC, UQCRH, AP1S1, USP21, MRPS26, ITGB1BP1, PPP4C, ZNF526, PLIN3, TOMM22, GMDS, MED10, NME3
